# RNA methyltransferase activity

Organism: Caenorhabditis elegans
Source: Gene Ontology annotations
Aspect: molecular function
Evidence codes: IBA biological aspect of ancestor; IDA direct assay; IEA electronic annotation

Catalysis of the transfer of a methyl group from a donor to a nucleoside residue in an RNA molecule.

Genes annotated directly (2):
- henn-1 (Small RNA 2'-O-methyltransferase): enables, IDA PMID:22829772; IEA; IBA
- Y17G7B.18 (putative RNA methyltransferase Y17G7B.18): enables, IBA

Genes annotated directly: enables, IEA (11):
cmtr-1, cmtr-2, metl-6, nsun-1, nsun-2, nsun-4, nsun-5, T14B4.1, thum-3, trm-2A, Y45F3A.9

Further genes annotated to more specific terms (27):
alkb-8, C04F5.8, C23G10.7, C27F2.4, C35D10.12, C53A5.17, E02H1.1, emg-1, F33A8.4, F40F9.10, F45G2.9, fib-1, H06I04.3, metl-1, metl-2, metl-5, mett-10, R74.7, rrp-8, tag-72, tfbm-1, tgs-1, trm-1, trm-61A, trmt-10A,
Y49A3A.3, Y71F9AL.1

Identifier: GO:0008173
Parent terms: is a methyltransferase activity; is a catalytic activity, acting on RNA
Child terms with annotated genes: methyltransferase cap1 activity (2); mRNA methyltransferase activity (2); tRNA methyltransferase activity (19); rRNA methyltransferase activity (15); RNA 2'-O-methyltransferase activity (3); RNA cap trimethylguanosine synthase activity (1); snRNA methyltransferase activity (1); methyltransferase cap2 activity (1)
